# ovarian hyperstimulation syndrome

Organism: Xenopus tropicalis
Source: Alliance of Genome Resources disease annotations
Evidence codes: IEA electronic annotation

An ovarian disease that is characterized by cystic enlargement of the ovaries and a fluid shift from the intravascular to the third space and has symptom abdominal pain, has symptom nausea and has symptom vomiting. This disease is an iatrogenic complication of assisted reproduction technology.

Associated genes (7):
- serpinf1 (serpin peptidase inhibitor, clade F (alpha-2 antiplasmin, pigment epithelium derived factor), member 1): implicated via orthology, IEA based on SERPINF1 (Hsa)
- f3 (coagulation factor III (thromboplastin, tissue factor)): marker via orthology, IEA based on F3 (Hsa)
- kdr (kinase insert domain receptor): marker via orthology, IEA based on Kdr (Rno)
- vegfa (vascular endothelial growth factor A): implicated via orthology, IEA based on Vegfa (Rno)
- vegfb (vascular endothelial growth factor B): implicated via orthology, IEA based on Vegfa (Rno)
- il6 (interleukin 6): marker via orthology, IEA based on IL6 (Hsa)
- drd2 (dopamine receptor D2): implicated via orthology, IEA based on Drd2 (Rno)

Identifier: DOID:5425
Synonyms: OHSS; ovarian hyperstimulation syndrome, familial gestational spontaneous; ovarian hyperstimulation syndromes; ovarian response to FSH stimulation; secondary Meig's syndrome
Parent terms: is a ovarian disease; is a syndrome
